# RIN3

Organism: Homo sapiens
Source: miEAA, NPInter mature

microRNAs (11):
hsa-miR-1266-5p, hsa-miR-1538, hsa-miR-204-5p, hsa-miR-211-5p, hsa-miR-2114-3p, hsa-miR-3117-3p, hsa-miR-3127-5p, hsa-miR-3169, hsa-miR-339-3p, hsa-miR-340-3p, hsa-miR-647
